positive regulation of protein localization to phagocytic vesicle
Bos taurus, Gene Ontology annotations

Any process that activates or increases the frequency, rate or extent of protein localization to phagocytic vesicle.

Identifier: GO:1905171
Synonyms: positive regulation of protein localisation in phagocytic vesicle; positive regulation of protein localisation to phagocytic vesicle; positive regulation of protein localisation to phagosome; positive regulation of protein localization in phagocytic vesicle; positive regulation of protein recruitment to phagosome; up regulation of protein localisation in phagocytic vesicle
Parent terms: is a positive regulation of protein localization; is a regulation of protein localization to phagocytic vesicle
Regulates: positively regulates protein localization to phagocytic vesicle
Aspect: biological process
Evidence codes: IEA electronic annotation

Genes annotated directly (1):
- ZDHHC5 (zinc finger DHHC-type palmitoyltransferase 5): involved in, IEA
